Organism: Caenorhabditis elegans
Source: WormBase anatomy annotations

Genes expressed here (2):
- ntr-2 (Nematocin receptor 2): enriched, WBPaper00065841 | uncertain, WBPaper00041684
- pdf-1 (Pigment dispersing factor homolog pdf-1): WBPaper00041718 | enriched, WBPaper00065841

Genes expressed here: enriched, WBPaper00065841 (198):
F57C9.6, nssp-53, C35E7.3, F45B8.15, F53C3.4, nssp-32, srx-2, ZK1053.1, nssp-42, efn-4, C07F11.2, bath-37, flp-28, snt-7, srh-307, T04B2.3, gst-25, dop-5, ZK1290.14, hpo-30, sue-1, T27A10.2, F14H3.15, nlp-99, dmsr-4,
ZK742.6, F41H10.1, twk-49, F19D8.2, ZK616.1, lgc-56, bug-1, T10G3.1, F32B4.5, ugt-40, nra-1, ZK697.17, egl-47, glb-32, linc-36, rga-6, ptp-8, Y47A7.2, F58H1.2, rbf-1, C48B4.3, str-103, fbxa-100, nssp-81, nhr-6,
C50F2.5, hlh-3, npr-11, npr-34, nssp-19, gnrr-6, ZK816.1, Y42A5A.1, glb-10, nlp-91, Y113G7B.11, rgs-10, F48C5.2, flp-26, scl-26, npr-7, frpr-17, F14D7.2, K10C9.1, sol-2, unc-42, ptb-1, flp-2, ric-4, his-70,
nssp-15, F35B12.10, nlp-19, npr-18, Y65B4A.2, fmi-1, srx-17, F14D7.4, K07D4.5, C28G1.10, rpl-42, C04F12.7, nlp-8, hot-7, C46C2.6, slc-36.3, frpr-3, unc-2, mdt-30, C05G5.1, gnrr-7, pag-3, nssp-55, ceh-6, akap-1,
nlp-55, frpr-14, mob-3, scd-2, enu-3.1, srab-12, nssp-87, shk-1, wrm-1, pgal-1, dpf-1, ilc-17.1, nhr-255, pigo-1, F45B8.12, F09G8.5, gly-12, ZC487.8, nlp-68, Y37D8A.6, acbp-7, nlp-41, M03B6.1, W04C9.8, srv-2,
kin-15, nssp-61, F21C10.3, efn-2, frpr-12, K08E4.7, F54B3.4, F11C7.6, grl-9, flp-7, Y54E2A.10, twk-16, nssp-30, nssp-89, srw-101, B0207.10, Y48C3A.5, prdm-14, srab-3, F13E9.11, nssp-43, twk-17, grl-10, nlp-50, H04M03.12,
nlp-67, nssp-18, dop-2, glb-9, frpr-1, spv-1, lgc-30, npr-12, hlh-34, nlp-14, dct-10, B0546.5, srxa-16, M04B2.7, mec-7, C02B8.12, gon-1, F44F4.15, srx-45, npr-3, F42G10.1, F55C12.4, nlp-10, T20B3.14, ZC581.9,
F55G11.1, gopc-1, ZC373.5, sri-45, frpr-11, C10C6.12, F14D7.6, F46H5.11, flp-5, srd-35, npr-5, lron-5, pdf-2, ser-4, grl-8, T01D3.3, T10G3.8, lron-11, srh-155, nssp-88, glb-16, scrm-2, sphr-1

Structure: PVS
Neuron class of one male-specific interneuron, called PVPR in hermaphrodite.
Identifier: WBbt:0007837
Parent terms: is a interneuron; is a male-specific
